Organism: Homo sapiens
Source: Enrichr library Virus-Host PPI P-HIPSTer 2020
Set type: human proteins that interact, or are predicted to interact, with a virus or viral protein
Resource: http://phipster.org/

Genes (35):
AP2A1, APP, ARHGEF4, ATM, B2M, BAG3, BRCA1, CD8A, CSNK2A1, ENO1, EP300, FLNA, FN1, GRB2, HLA-A, HLA-C, HSPA5, ITGA4, MXRA8, NPM1, RAD23B, SFN, SRC, STAT1, STAT3,
TERF1, TERF2, TRGV3, UBC, YWHAB, YWHAE, YWHAG, YWHAH, YWHAQ, YWHAZ

Gene list: Norovirus Hu/GII.2/HS255/2011/USA capsid protein VP1 (gene: VP1)
